Organism: Homo sapiens
Source: Enrichr library Jensen TISSUES
Set type: genes or proteins expressed in a tissue or cell type
Resource: http://tissues.jensenlab.org/

Genes (11):
LUM, MAPDA, ZC3H11A, FMOD, DCN, OPTN, PRIMPOL, CAMLG, PRELP, KERA, TMEM98

Set: Sclera
